Gene set: monocarboxylic acid transport (GO:0015718)
Species: Danio rerio
Database: FishEnrichr library GO Biological Process 2018
Set type: genes annotated to a Gene Ontology biological process

Genes (38):
- LOC100334356 (solute carrier organic anion transporter family member 1C1-like)
- LOC103911912 (monocarboxylate transporter 7)
- mfsd2aa (MFSD2 lysolipid transporter A, lysophospholipid a)
- mfsd2ab (MFSD2 lysolipid transporter A, lysophospholipid b)
- si:ch211-234h8
- si:dkey-246g23
- slc10a1 (solute carrier family 10 member 1)
- slc10a2 (solute carrier family 10 member 2)
- slc10a4 (solute carrier family 10 member 4)
- slc16a12a (solute carrier family 16 member 12a)
- slc16a12b (solute carrier family 16 member 12b)
- slc16a13 (solute carrier family 16 member 13)
- slc16a1a (solute carrier family 16 member 1a)
- slc16a1b (solute carrier family 16 member 1b)
- slc16a3b (solute carrier family 16 member 3b)
- slc16a4 (solute carrier family 16 member 4)
- slc16a5a (solute carrier family 16 member 5a)
- slc16a5b (solute carrier family 16 member 5b)
- slc16a6a (solute carrier family 16 member 6a)
- slc16a6b (solute carrier family 16 member 6b)
- slc16a7 (solute carrier family 16 member 7)
- slc16a8 (solute carrier family 16 member 8)
- slc16a9a (solute carrier family 16 member 9a)
- slc16a9b (solute carrier family 16 member 9b)
- slc38a3a (solute carrier family 38 member 3a)
- slc38a3b (solute carrier family 38 member 3b)
- slc51a (solute carrier family 51 member A)
- slc5a6a (solute carrier family 5 member 6a)
- slc5a6b (solute carrier family 5 member 6)
- slco1c1 (solute carrier organic anion transporter family, member 1C1)
- slco1d1 (solute carrier organic anion transporter family, member 1D1)
- slco1e1 (solute carrier organic anion transporter family, member 1E1)
- slco1f1 (solute carrier organic anion transporter family, member 1F1)
- slco1f2 (solute carrier organic anion transporter family, member 1F2)
- slco1f4 (solute carrier organic anion transporter family, member 1F4)
- slco2b1 (solute carrier organic anion transporter family, member 2B1)
- vps18 (VPS18 core subunit of CORVET and HOPS complexes)
- zgc:114041 (zgc:114041)
